Kinase: ULK4 (unc-51 like kinase 4)
Species: Homo sapiens
Database: KEA3, PhosphoNetworks.rawKSI library
Content: substrates found on protein microarrays (PhosphoNetworks)

Substrates (15):
CSRP3 DMRT3 FAS HLCS MRPS33 MSL3 NSUN5P1 NUP35 PHAX PPP2R5D PRDM1 RBM17 SRPRA ZCCHC8 ZNF76
